Organism: Mus musculus
Source: Gene Ontology annotations
Aspect: biological process
Evidence codes: IEA electronic annotation; ISO sequence orthology; ISS sequence or structural similarity

Genes annotated directly (1):
- Naa10 (N(alpha)-acetyltransferase 10, NatA catalytic subunit): involved in, ISS; IEA; ISO

GO term: negative regulation of maintenance of mitotic sister chromatid cohesion, centromeric
Any process that stops, prevents or reduces the frequency, rate or extent of maintenance of mitotic sister chromatid cohesion in the centromeric region.
Identifier: GO:2000719
Synonyms: negative regulation of maintenance of centromeric mitotic sister chromatin cohesion; negative regulation of maintenance of mitotic sister chromatin cohesion at centromere; negative regulation of maintenance of sister chromatin cohesion at centromere at mitosis
Parent terms: is a negative regulation of maintenance of mitotic sister chromatid cohesion; is a regulation of maintenance of mitotic sister chromatid cohesion, centromeric
Regulates: negatively regulates maintenance of mitotic sister chromatid cohesion, centromeric
